Organism: Homo sapiens
Source: Rat Genome Database disease ontology annotations
Evidence codes: IAGP association of genotype and phenotype

Genes annotated directly (1):
- SFTPA1 (surfactant protein A1): IAGP from ClinVar; IAGP from OMIM; IAGP from ClinVar PMID:24033266; 2 more

Disease: interstitial lung disease 1
An interstitial lung disease characterized by a progressive remodeling of the alveolar interstitium that has material basis in heterozygous mutation in the SFTPA1 gene on chromosome 10q22.
Identifier: DOID:0060941
Synonyms: ILD1; SFTPA1-RELATED CONDITION
Parent terms: is a autosomal dominant disease; is a autosomal recessive disease; is a interstitial lung disease
